# SUM-1315MO2

Organism: Homo sapiens
Source: Enrichr library DepMap CRISPR GeneDependency CellLines 2023
Set type: genes whose CRISPR knockout reduces the fitness of a cancer cell line
Resource: https://depmap.org/

Genes (472):
H3C11 TRMT10C TMEM41B HAPLN2 IMMT HCFC1R1 PGAM5 WAC LGALS9 DHX30 ARHGEF7 UBE2Z MRPS18B WDR26 BRD2 RPUSD4 ELOA GPSM3 KDSR PDE12 RRAGC MSL1 RBSN SLC35B2 ORC3
SEC62 KIF22 CTAGE9 DCTN1 AARS2 ENPP7 AURKAIP1 FERMT2 GP1BB PARL TAFAZZIN REM1 UBAP2L PEX10 FAAP24 SGO2 EXOC2 EEFSEC TSC2 C9orf78 PLEKHN1 ZC3H10 STARD7 C18ORF21 FBXO42
FGFR1 MAPK14 MRPL54 LIG1 MRPL58 TACC3 MRE11 XRCC1 CNOT11 POLR2M PRRC2A NUDT8 LENG8 FANCE SPCS1 FBLIM1 SLC25A46 ATP5ME HEXIM1 DUXA PYURF UBR5 SOCS3 NIPBL TRMT6
P2RX2 TSEN34 CD3D LCE1B RAB35 NDUFA13 MTX2 COX6B1 NOA1 RMI2 PAXIP1 DSCC1 ARHGAP11A TBC1D20 SLC25A37 ATP5PF MRPL51 SPTSSA PTAR1 TADA3 KIFBP COA5 WWTR1 TRMT61A ATG12
PI4KB GOSR1 EHMT2 STK11 LEMD2 ALDOC ZFP36L2 SRRM2 NSMCE1 GOLGA8R HSP90AA1 CFDP1 BET1 HNRNPF STAC2 KEAP1 INTS14 RTRAF PTBP1 SREBF1 C19orf25 RGP1 TRIP12 MRPL48 AIP
KDM8 KPNA2 PSTK PTTG1 DERL2 OR4C46 INTS15 QRSL1 FANCD2 ZNHIT1 ORC2 VPS52 RAB1A ATRN MRPL47 SLC25A28 PDCL3 EXT2 ASH2L MEAF6 SLC4A7 COG5 SFTA2 EIPR1 GET1
TMSB10 SDHAF2 MCMBP ISCA1 LAMTOR4 PDZK1IP1 IREB2 TSC1 JTB LGALS9B WDR83OS ATAD3B YME1L1 CENPX PTK2 MARCHF5 FZR1 UBE2V1 ZBTB2 TAF1D RNASEH2C FANCI ARMC6 DHX35 GPI
NCOA4 MRPL11 ARPC2 VKORC1L1 ACD SETD5 RARS2 H2AC8 SNRPA KRABD5 ESPN MAEA MBTD1 FAAP100 ELOF1 VCL ZFR KRTAP5-3 NUDT16L1 STRIP1 ZNF593 VAT1 CNN2 GTF3C6 MTFMT
RGPD4 STUB1 ATMIN PAQR6 LPAR1 VDAC2 POTEH PPP2R2A TMEM230 PRDX1 ZC3H3 B3GAT3 MIX23 DDIT4 POLR1G MRPS2 ATG3 ELMO2 GPS2 PRORP MRPL9 UBE2S RAD51B CDK6 PTMS
ADAMTSL4 CLPX DPH1 FANCL STOML2 MRPL14 COG2 CACNB3 PALB2 LCMT1 RNASEH2A THAP5 ATAD5 ATXN10 COA3 RBM6 TXNRD1 GFM2 GCN1 RHNO1 MIEF1 MBTPS2 PDCL MRPL15 ATG9A
C1QBP CAND1 COG7 EXTL3 NDUFAF3 MRPS28 BAP1 FANCF DPP7 ATP5MG YEATS2 TWNK ISYNA1 ENO1 RICTOR TECR DNLZ PPA2 VPS54 HK2 ZRANB2 TOR2A RABIF PHF12 TROAP
NSFL1C UBIAD1 MRPS15 VPS45 YAP1 CCDC51 XRCC2 COX6C PRAMEF18 GOLT1B MRPL20 MED10 FANCM RCC1L MLX NME2 LEO1 TUSC2 ARID1A SPAG5 ZFX OGFR DCUN1D4 RFC1 MRPL28
C3orf38 VAPA INTS13 MICOS10 PTPN9 TRAPPC13 CD2BP2 HSD17B10 C6orf136 MRPS27 PRDM10 ITGB5 BOD1L1 RPP25L EXT1 KCTD10 ATP5PO MRPS33 SLC16A5 CWC25 KRTCAP2 CTDNEP1 MGRN1 FOSL1 PKN2
GET4 EARS2 INPP5K CITED4 TRUB2 PAK2 H2BC3 SFR1 TLCD1 TLN1 METTL17 MICOS13 CDS2 TUFM HNRNPA1 COMTD1 NSMCE2 MRPS26 POM121 CSK TUBB4B TOP3B FAF2 RB1CC1 TRAPPC12
TCF25 SMARCD1 NSUN4 CCDC12 IDH3A RRAGA ITGAV REV3L PRDX2 ATP5MGL SEC23IP TNFRSF8 PTCD1 WARS2 PTDSS1 SNRNP48 PNISR STT3A MZT2A ADAT3 FANCG SMIM3 SEPSECS RIF1 HOXD13
NCKAP1 DPY30 CDC42SE1 BCAR3 AASDHPPT GATB SEPHS2 RAB18 HUS1 H3C1 RHBDF1 SLIRP PXN EMC4 MRPL17 UTP14A MRPL40 NPEPPS LARS2 FANCA UBE2G2 MYO1H EXOC4 TMEM174 TADA2A
LENG1 ARL8B CIP2A PMVK RNF25 CHTF18 CERS2 RNF40 BCL9 AGAP9 MIDEAS SMARCC1 CWF19L1 ERAL1 ILK MRPL50 CSH2 NISCH THOC6 KLHL11 XRCC4 VEZT FBXO11 ATP5IF1 GADD45GIP1
RND1 PRUNE1 LUC7L2 FARS2 UBE2H REV1 MCCD1 LMNA OST4 MRPL16 DROSHA VPS53 CHTF8 EXOC8 MRPL2 ACTR5 GGNBP2 SDHB AHCYL1 MRM2 PNKP ATP23 H1-2 MRPS25 TRAPPC2L
MRPS6 PRCC PAGR1 COG6 MRPL12 RAB7A RANBP1 GFM1 RNF123 GOLGA8N GON4L RNF212B AIFM1 ARMC5 POLG2 BCAR1 FAAP20 TPRKB ATG101 COG4 UNC50 NSUN5
